PMC10290283-biol-2022-0622-sm3.pdf-245-ZNF580 ZNF580
Homo sapiens, Enrichr library Rummagene transcription factors

Study: PMC10290283
Set type: gene sets mined from supplementary tables of open-access papers
Resource: https://rummagene.com/

Genes (39):
ACADM ANKRD34B ANXA2 ANXA2P2 APOL1 APOL2 ASNS BRINP3 CFAP73 CNOT6L CTNNA2 CYP51A1 DDA1 FGF13 FMN1 IL22RA1 MRPL34 NAGS NOP56 NSMAF OMG PHF10 POLB PRKAB1 RASGEF1A
ROR1 SCARF2 ST3GAL4 STX4 TMEM108 TMEM79 TOR1AIP1 TRIM16 TRIM16L TTC7B UBIAD1 ZKSCAN3 ZKSCAN4 ZNF189
